Organism: Danio rerio
Source: Gene Ontology annotations
Aspect: molecular function
Evidence codes: IBA biological aspect of ancestor

Genes annotated directly (2):
- dhx30 (DExH-box helicase 30): enables, IBA
- dhx36 (DEAH-box helicase 36): enables, IBA

GO term: G-quadruplex RNA binding
Binding to a G-quadruplex RNA structure, in which groups of four guanines adopt a flat, cyclic hydrogen-bonding arrangement known as a guanine tetrad.
Identifier: GO:0002151
Synonyms: G quadruplex binding; G quartet RNA binding
Parent terms: is a RNA binding
